GO term: rRNA (cytosine-N4-)-methyltransferase activity
Species: Bos taurus
Database: Gene Ontology annotations
Description: Catalysis of the reaction: a cytidine in rRNA + S-adenosyl-L-methionine = an N(4)-methylcytidine in rRNA + H+ + S-adenosyl-L-homocysteine.
Identifier: GO:0071424
Parent terms: is a N-methyltransferase activity; is a rRNA (cytosine) methyltransferase activity
Aspect: molecular function
Evidence codes: IBA biological aspect of ancestor; IEA electronic annotation

Genes annotated directly (1):
- METTL15 (methyltransferase like 15): enables, IBA; IEA
